# ABC-type iron-sulfur cluster transporter activity

Organism: Drosophila melanogaster
Source: Gene Ontology annotations
Aspect: molecular function
Evidence codes: ISS sequence or structural similarity

Catalysis of the reaction: ATP + H2O + iron-sulfur cluster(in) = ADP + phosphate + iron-sulfur cluster(out).

Genes annotated directly (1):
- ABCB7 (ATP binding cassette subfamily B member 7): enables, ISS

Identifier: GO:0140481
Synonyms: ATPase-coupled Fe-S cluster transmembrane transporter activity
Parent terms: is a ABC-type transporter activity
